regulation of glial cell proliferation
Danio rerio, Gene Ontology annotations

Any process that modulates the frequency, rate or extent of glial cell proliferation.

Identifier: GO:0060251
Parent terms: is a regulation of cell population proliferation
Regulates: regulates glial cell proliferation
Child terms with annotated genes: positive regulation of glial cell proliferation (1)
Aspect: biological process
Evidence codes: IGI genetic interaction

Genes annotated directly (1):
- nf1b (neurofibromin 1b): acts upstream of or within, IGI with ZFIN:ZDB-GENO-130528-1 PMID:22773753

Further genes annotated to more specific terms (1):
- stat3 (signal transducer and activator of transcription 3 (acute-phase response factor))
